Gene list: RPS4A
Species: Saccharomyces cerevisiae
Database: Enrichr library PPI Hub Proteins
Set type: proteins that physically interact with the named protein or belong to its complex
Resource: http://amp.pharm.mssm.edu/X2K

Genes (155):
BCH1, HTB2, MOT1, ABF2, FUN12, SWH1, NUG1, RCO1, SSA1, SSE2, ATP2, RXT3, NOP58, KRE33, HHF1, UTP9, NOB1, BFR2, NAM9, SCP160, LSM3, NOC4, SEC16, NHP6A, MRD1,
KGD1, REB1, ARD1, HTA2, RSR1, BEM2, ZUO1, GPT2, IFA38, GCN5, PHO86, SIR2, SAS10, DPB2, RDH54, CTF18, YNK1, RPL23A, FUN19, RIO2, TIF4631, BUD14, IMD3, HCA4, SLA1,
SGV1, PCF11, DOA4, POR1, KRR1, MEC1, TMA20, LYS2, TMA22, RRP5, CGR1, SSB1, KAP104, MDJ1, AAR2, NOP13, MSS116, GIS2, RCL1, EGD2, NSR1, APL3, TPD3, SBP1, SUP45,
CHS5, MAK21, SPO7, SSB2, RPG1, HRB1, SYS1, SUA7, TSR1, CAB5, IXR1, BUD27, SMC3, GBP2, IMD4, RRP12, NOP14, PWP2, KRI1, CDC27, CDC37, PSA1, UTP22, OLE1, DPB3,
ERP1, IPP1, SRB6, CDC55, BFR1, BMS1, ABP140, MED2, AMN1, SKI3, HTB1, ENP1, NOP7, SLC1, UTP23, MFT1, SSZ1, GAR1, ARB1, SLX9, RTS1, POL12, SER2, TIF5, PCS60,
KAP123, ELO3, TIF34, RIX7, ORC1, CCL1, GCD2, GND1, RPD3, CRN1, SEC31, CBF5, SPP382, FAF1, UTP10, ICE2, PUB1, SET2, NOP6, ATG9, PRP43, HRR25, NOP1, RGD1, RPL18A,
ASC1, TYS1, SNL1, RRP9, CDC33
